# chloride channel activity

Organism: Gallus gallus
Source: Gene Ontology annotations
Aspect: molecular function
Evidence codes: IBA biological aspect of ancestor; IEA electronic annotation; ISS sequence or structural similarity

Enables the energy-independent facilitated diffusion of a chloride ion through a transmembrane aqueous pore or channel.

Genes annotated directly (6):
- GABRG2 (gamma-aminobutyric acid type A receptor gamma2 subunit): enables, ISS; IEA
- BEST4 (bestrophin 4): enables, IEA; IBA
- BEST1 (bestrophin 1): contributes to, IEA | enables, IEA; IBA
- CLIC5 (chloride intracellular channel 5): enables, IBA
- BEST3 (bestrophin 3): enables, IEA; IBA
- BSND (Bartter syndrome, infantile, with sensorineural deafness (Barttin)): contributes to, IEA

Genes annotated directly: enables, IEA (20):
ANO1, CFTR, CLCA2, CLCN3, CLCN5, CLCN6, CLIC2, CLIC3, CLIC6, GABRB2, GABRB3, GABRQ, OCA2, SLC1A4, SLC26A11, SLC26A7, SLC26A8, SLC26A9, TTYH1, TTYH3

Genes annotated directly: enables, IBA; IEA (5):
- CLCC1 (chloride channel CLIC like 1)
- CLCN4 (chloride voltage-gated channel 4)
- CLCN7 (chloride voltage-gated channel 7)
- LOC421108 (chloride channel protein D-like)
- MFSD8 (major facilitator superfamily domain containing 8)

Further genes annotated to more specific terms (24):
GABRR1, CLCNKB, GABRA3, GLRA2, ANO10, ANO9, GABRR3, CLCN1, GABRR2, GLRA3, ANO4, GABRA5, GLRA1, PACC1, GABRP, LOC428967, GABRA1, GABRE, A0A8V0ZXX8, CLCN2, GABRD, ANO8, ANO6, GLRB

Identifier: GO:0005254
Parent terms: is a monoatomic anion channel activity; is a chloride transmembrane transporter activity
Child terms with annotated genes: intracellularly calcium-gated chloride channel activity (12); voltage-gated chloride channel activity (8); intracellularly ATP-gated chloride channel activity (1); extracellularly glycine-gated chloride channel activity (4); GABA-gated chloride ion channel activity (13); glycine-gated chloride ion channel activity (1); pH-gated chloride channel activity (1); volume-sensitive chloride channel activity (1)
